# Liver (part 2 of 6)

Organism: Homo sapiens
Source: Enrichr library Jensen TISSUES
Set type: genes or proteins expressed in a tissue or cell type
Resource: http://tissues.jensenlab.org/

Genes, continued:
ZC3H14, AL592170, GPR183, GAL3ST4, RNF130, EXT1, CCNB3, MRPL2, SPC24, TRAIP, BMAL2, AZU1, NEURL2, SLIRP, CSTF2T, BEX2, PHF20, PRDM12, CHURC1-FNTB, DNM1, TPP1, HSPA9, NGDN, MKS1, SPATA25,
PPP1R14D, REEP6, LMBR1L, ZNF44, TAPBPL, RHEBL1, STRADB, HOMEZ, STAG1, RNF103, EDIL3, E9PJI5, RNF180, CARD11, PRSS37, DMRTA1, CDCP1, CACNB3, TRMT61A, MAN1C1, PWWP3B, NEO1, APRT, DEFB129, USP4,
TTI1, TM9SF2, SPARCL1, FEM1A, LRRC31, ECSIT, ABHD17C, ZNF483, TBCD, WTAP, AREG, TACC3, NDUFAF4, MYOCD, DNASE1L1, PTPMT1, IFFO1, GRWD1, XTBD1, RAB22A, GATA6, NECTIN3, CAPG, FAM53C, CARMIL2,
SLC44A1, ANGPTL7, RAD50, NHSL1, CAMK2N1, TNFAIP1, AGTR2, ETV6, CACNA1D, HNRNPF, LPCAT1, EXOC2, KIF18B, CATIP, FNDC4, TOMM40L, ZNF133, CETN3, KLHL36, STK32A, ATP2A3, BTRC, ITPR2, ITM2B, C19orf38,
GLP2R, SLCO4C1, KIF21A, CYSLTR1, IL20RB, GMFB, PLG, SLC19A2, PIP5K1A, GCNT3, IL12A, CORO2B, TBC1D15, SPATA17, NCR3LG1, EXD2, NOP53, TADA2B, MACO1, NTAN1, PSMD3, AK7, TALDO1, MPL, LIPN,
RCBTB1, GCK, MORF4L1, C1orf141, BBX, FASTK, PSKH2, WBP1L, JAKMIP3, TAS2R40, CYB561A3, CX3CL1, CCL23, IGFBP7, HTR3A, RAD52, BDKRB1, SCNN1D, TMEM92, ARHGEF7, ANKRD31, HTR1D, TAS2R14, SLC25A51, VPS35L,
ENTR1, APOH, FOXC2, ITGB5, BCLAF3, PPAN-P2RY11, ZCCHC12, PRR16, TNFSF12, CHST4, EFS, PLD6, AGPAT2, DHRS1, PPM1M, DERL1, SFXN5, R3HDM4, CEMIP2, CCDC107, SETD5, LRIT2, BABAM2, CASQ2, RFX8,
NUP93, GNL3, ERAP2, NOX3, HSPA14, I3L0H9, MLL4, WASF2, PHF23, CMKLR2, NHSL2, MCRIP2, RASGRF2, SATL1, MARCKSL1, VGLL4, AKAP9, FAM162A, HPS4, NBAS, MID1IP1, EHD4, MYF6, COMMD1, CBX1,
CCDC88B, LHFPL6, PTPN23, ERO1B, HAUS7, PSMA6, PIGW, ZC3H7A, ARRDC1-AS1, CCNY, ACSM1, SAA1, PLD5, MRPL1, DCDC2C, APOA1, NCMAP, MMP15, MRPL27, CNBD2, INPP4A, ZNF592, BACH2, SCARF2, CALCOCO2,
LRRC4B, ZNF16, ZNF319, GCNT1, PRICKLE1, ARID5B, COPRS, STAT6, EIF1AY, TRAPPC1, POTEH, CD68, SMYD2, TSEN34, MOB1B, PPAT, ADAM21, PCOLCE2, ZBTB8A, MAN2C1, UBE3D, KCNAB2, TRIM27, NUP188, PUS1,
GSTZ1, CNPY1, CCDC60, TUBD1, DSEL, ELP6, ACACA, PELI3, FAM47E, CGB2, IK, TMBIM4, KCTD9, GPRASP3, SFT2D1, B3GALT6, HIRIP3, ZNF529, DOCK6, ZNF620, UBC, RPL37, ZYX, TOP1, ZNF333,
U2AF1L4, ZC3H12B, WASF1, ANXA11, PTRHD1, LACTB, LIF, EIF4E3, PPP1R26, KANK2, PSMF1, TRPM7, COX6A2, RSPH3, NSUN2, ZNF784, EIF3CL, CAPN14, AHCY, ATP8B1, CENPL, DSC2, CUL1, CCDC146, HSF1,
NDUFV1, KCTD17, FAN1, DNAJC8, SCN10A, FAM25BP, COL13A1, RPRD2, NUTF2, SLC25A23, ZFYVE16, SFPQ, SLC38A6, TMEM43, HSF4, ARHGEF25, NFE2L3, DHRS4, UQCC1, ISLR, ASPN, RERGL, CYBB, CALN1, CDH9,
SNAP23, MYH14, STEAP2, SVOPL, USP44, PHF21A, FGF5, SDF2L1, PRCC, MRPL33, SEC14L4, SRP72, HLA-DPA1, CENPM, SDHAF3, TLNRD1, ZDHHC2, NOC3L, TSACC, TRDMT1, TRIM7, GPR160, SERP2, MIF4GD, MOBP,
GPATCH2L, TMPRSS12, GDF5, PPP1R1A, ADPRHL1, SLC17A4, LRR1, ARHGEF2, PPP4C, GOLGA4, HMOX1, NUMA1, IDS, C1QTNF2, CRTAP, NOL9, NUCKS1, PPP3CC, TPTE, GBP5, C9orf153, HIGD1A, ZNF426, FCMR, STAM2,
NPDC1, SYNCRIP, ANKRD13B, CD93, CXXC1, NDUFC2, EMC2, SCAMP2, OR51T1, GLOD4, MARVELD2, BABAM1, PRDM8, DDX28, SLC30A10, CD7, WDR53, PRH1, CIBAR2, PROC, CREM, VAMP7, LIAT1, STPG2, TMEM100,
SULT1C4, ZNF782, MPV17L, LINC02915, KCNIP4, NME8, ASL, SUPT5H, PLP2, IGSF10, KRTAP24-1, TEX2, LASP1, SLA, WWP2, SP3, MAP4K1, NOS1AP, FOXD4L4, EBP, C19orf33, COQ3, ZNF586, LUZP1, NAGPA,
NLGN4Y, ACE2, ZNF614, TMC1, OGT, CRTAC1, NEK7, MAGEE1, ADRA1D, OTUD6B, TTC22, EIF4G1, SLC22A14, SNAI1, CRMP1, PKDCC, PCBP1, MTMR3, GABRA3, JPH2, COPZ1, RGS3, PIGS, C1QL3, TCP11L1,
TRIM6, SLC9A4, WRNIP1, FRG1BP, TNFRSF14, SLC4A3, ZKSCAN5, NPY2R, ZBTB43, LINC02871, NAPEPLD, SLC16A5, ZNF25, ANXA9, BCAR1, SIN3A, NAGS, EXOC8, ARL6, COQ10B, SNX16, MAB21L2, PPL, FGF9, TONSL,
EMC1, NT5DC2, ZDHHC23, TAF6, USP16, TLE1, DYNC2I2, APOA4, RAB5C, OR6Y1, DUSP23, PEX14, SYPL2, SLC12A9, RNF185, PRAMEF7, CDCA2, SMO, RPLP2, LSM12, RCSD1, ZNF724, KRT17, PHF1, CCDC71,
ARHGAP40, CALU, SORD, Q9UHS9, RARS1, VRTN, NANP, EFCAB3, ADRM1, SFT2D3, PTPN9, TAT, CYP17A1, PCSK6, PRKCG, ORMDL1, KRIT1, DUSP8, CLBA1, IVNS1ABP, NASP, COBL, TPRN, USP2, ARMC7,
GFAP, CD8A, P2RX1, TREH, SPMIP3, L2HGDH, PIK3R5, FXYD7, RCC2, IGFBP3, MTSS2, UBQLN2, HYPK, PTCD3, CCDC144A, CLCN5, CACNA2D1, RAB11FIP5, TOM1L2, INSC, SAV1, BMPR1A, DMGDH, PCSK9, CCL20,
CCNJ, DEFA1, PPIH, HAT1, MAML1, KLC1, DYRK3, FAM220A, CALCRL, PIP4K2A, ARPP19, MACROD1, ATRAID, GSPT1, SLC3A2, FAM222A, DNAH10, LILRB5, EFR3A, NR2C2, EFCAB7, TSG101, PARVA, CEACAM6, GTPBP3,
BAAT, SLC16A2, KIFBP, ZNF879, TTC8, CEBPG, RPL39L, OAF, IL18, CHDH, RRS1, SLC22A24, ZSCAN18, PLS3, APOD, HOOK1, CTPS2, FAM24A, MRPL24, PDCD2L, ZBED5, CST7, PHC3, SPINK8, GOT1L1,
PIK3R4, TXNDC8, COL6A6, ZNF232, SPATS2L, HCN2, EIF4A2, TAFA3, CLIP3, WDR26, USP34, MYO1E, PRKCD, KCNH4, SHISAL2B, FBXO33, TRIB3, SIRPG, TMEM154, TFPI, RHD, KIF2C, MUSTN1, ATP1B2, ADA2,
SAXO5, TATDN2, MYH4, SPATA9, POLR2K, CRIP1, RTL5, SHPK, PROM1, CDS1, ADGRF4, CENPU, SNAP29, F10, COL8A2, DAD1, ARHGAP26, RPL8, SLITRK6, THAP8, PRKRIP1, DRAM1, GADL1, POU3F4, SLC35C1,
LEFTY2, SUGT1, REPS1, FMC1, NEFH, LINC01548, COA5, PPFIA2, SGCG, SMG9, FUT7, CRISPLD2, NIPSNAP1, CAMK1G, RTKN, TRIM74, TAS1R1, PTGS2, SLC25A25, UBAP1, HECW1, VEZF1, RNF43, PDZD8, PRMT8,
RELB, CCDC180, SLC39A11, CERT1, SLC36A4, HRNR, NCOA3, NCBP2L, COL5A1, DHRS2, ELAC2, CBX5, IL15, PDLIM1, SMCHD1, TRIO, PDZD11, SLC16A9, LAMTOR3, KANK4, KDM4B, WSCD2, SLC25A5, NRN1, CIDEB,
CKAP2, C7orf25, EHMT1, SIX3, FGFR1, ADD2, GPR101, TCIM, LSMEM2, TCTA, DNLZ, ELMOD1, SSBP3, MTRF1, ZNF582, CYTH4, CALHM1, DNAJB6, RBM34, TUBGCP3, SLC15A5, SCAF1, ESCO2, BOLA3, ASB2,
AK4, PNMA2, IDI2, PEBP4, YKT6, H3C2, FMNL1, GRIP1, TARBP2, CELF5, ASB6, EMILIN2, PTPN14, TMEM115, RMDN2, LRFN2, ADAMTS13, TMEM167A, SLC25A47, NOP58, NFIA, UBTD2, CRY1, TRAPPC2L, COL22A1,
RNF123, PARP4, LDOC1, PSMB2, ZNF160, CLN5, EMSY, UTP23, EDN1, REST, HPGDS, TFAM, H2AC12, EPHA5, SCP2D1, PRKCH, NICOL1, TUFT1, TOR1B, TMEM273, COX15, CPM, MRPS27, B4DUG6, SSX1,
GOLGA8O, WDR44, CPNE2, LHX6, HIVEP3, KCNK1, PCDHB14, TEX13B, ZNF98, GLRX, PER2, PROKR1, DEPDC1, UQCR10, ZIC1, C11orf52, ABHD12, MYH6, TAS2R19, MCM7, KIF1C, TXNDC9, EML5, WNK4, SLC39A8,
MRPS14, EPB41L2, RASA2, TRIM52, TLE5, KIF14, FOXJ3, TMPRSS2, LKAAEAR1, TMEM14C, ACTN1, CDKL2, ZNF174, SEC14L6, STAU2, PLD4, B5MC12, H1-1, SLX4, RIC8B, GPR61, SMARCA5, RNF4, KRT23, C19orf44,
DAND5, SLC25A6, RNF170, CPA4, ADCY8, IFT70B, HJURP, FAM204A, COL19A1, PTDSS1, ZNF584, GLRX2, NRCAM, TAFA4, EIF3F, FKBPL, E2F4, TM7SF3, RFC4, DLGAP4, ZNF689, SCO2, CD180, CYP3A7, PARD6G,
DAPL1, ACSL1, VPS72, DRC11, TM6SF1, TMED1, STXBP3, EVPL, IFT122, TBC1D23, PI4KA, BNIPL, RING1, TMSB15A, ZNF768, SPANXD, PDLIM4, REG3G, FAM219B, COL6A2, CMTM7, SLC39A14, MYO1F, TXLNG, MAFF,
FASLG, PLXDC1, RPS6KA6, SLC38A11, NPPC, NR3C1, PPTC7, ESRRG, ATP6V1C2, SLC39A2, HSDL1, RPL7, CHRNE, KLHL38, FRMPD2, MOSPD1, WNT2, PPIB, EME1, CIMIP2A, SATB1, IRS2, KANK3, F8, HDAC5,
RBM26, KLK11, LIPM, RPSA, NABP2, RANBP10, UPF3A, KLHL41, TRAM1, TRMT61B, SERPING1, EPHX4, HUNK, KRT33B, TANC1, ITGA7, PROSER3, PTPN13, KLHL30, WDR31, RAB11A, OR14K1, SLC34A1, UBE2B, ACOX2,
CD320, PLK1, COL4A2, PLTP, ARSH, CWF19L2, SERHL2, CACNG6, CRYGS, PIAS1, COMTD1, TVP23A, HIPK2, MGAT4C, PFN2, LRRC52, RAPGEF5, RNF169, KCNA2, AMACR, DENND5A, KCTD8, ERRFI1, KDELR3, ETV1,
LFNG, CD300C, CCDC73, NSMAF, MYBPC2, MYOM1, ARMCX3, PDSS1, TP53I13, CELF1, SMARCAD1, TCIRG1, GATAD2A, CLEC1A, PP13004, SRFBP1, PGK1, SORL1, OVOL1, CENPE, RSPH10B2, PPP1R3G, SH2D4A, LPGAT1, SINHCAF,
ZNF554, TTC21B, TRIM36, ACTC1, SNRPA1, SPINK13, INTS8, FAR2, RPE, MYL11, LIN52, TAB3, NAV1, LZIC, PRP4K, NUP85, TIAM2, SLC7A5, PAFAH1B2, DTWD2, HAS2, DNAJB11, LMAN2, RINT1, PHACTR1,
MIGA2, AXIN2, EDEM2, NCDN, DDX46, TTLL4, PNP, LRTM3, ST14, LIMS2, PUM1, THEM4, HIP1, ZNF836, ZNG1E, ZNF623, TEX10, CHMP5, NBEAL1, PPM1N, DNAJC9, CSNK1G3, ZRSR2, CPEB4, SLC28A3,
TOMM6, CYP4F3, DLK1, AKAP19, SHBG, SGPL1, CD40, MX1, MRM1, LRSAM1, ARL6IP1, PCMTD1, DUSP13B, PRC1, GPRIN3, TEDC1, TBC1D7, PIWIL2, EHF, LAPTM5, HLA-C, GDPD5, HS3ST4, MSMB, SLC4A1AP,
KRTAP9-8, KCNK13, LEAP2, SNX22, ATP6V0E1, GBP6, CASR, PI4K2B, ZNF324, RPS20, EDAR, FDXR, VCAM1, ZFP91, IFITM2, DOLK, IRF9, ACVRL1, PLSCR3, ZNF12, SPRTN, NUP107, UGT2B4, CYTH2, TULP2,
PAPLN, TUBA1B, FTCD, GTF2IRD2, BEND6, BHLHA9, PALD1, COPS5, ABRAXAS1, DYNLRB2, MYL9, ZFP2, MYRIP, NTHL1, TBC1D3F, UBE2Z, H4C15, TM4SF20, DDX49, CDC26, COP1, DLEU1, COL5A3, IER2, COMMD8,
UBA6, TENT4B, A2BGT6, WDR81, PRKAA1, EPHA6, MARCHF2, SYT9, CABCOCO1, UQCC2, NPRL3, SCRG1, ZNF598, DPP9, RSPH10B, RASGRP4, RFX1, CRISP1, TBC1D24, CEPT1, KANSL2, EYA3, STAP2, CCR5, ARAP1,
SASH3, CC2D1B, GAS2L1, ZNF571, ZNF32, SLC60A2, PPIP5K2, TBC1D22A, MORN5, NEK4, COQ8B, TRIM45, MAN1B1, AOC1, ZFYVE28, MOS, PAAF1, SH2D3C, CCDC62, BIRC7, HECTD4, PPP1R8, FCF1, GPR174, C5orf24,
SPHAR, CSPG4, SRL, HEATR5A, ELOA, ADAMTS20, DDX3X, KCNS2, PARM1, TRIM4, ARSF, TMEM87A, SOX13, TSPAN3, MYMK, CDKN1B, TMEM256, ALPK1, CCR10, CDR2, SOX3, CLIP4, RDH5, PARP10, PCDHB16,
GDE1, INPPL1, SAXO6, FZD10, KCTD18, KRT6C, ZNF433, CLIP1, RGS2, FARP2, DOCK11, NUAK2, MRPS33, LMNA, SIRAL1, KIF20B, ZSCAN25, POLR1D, HTR1E, MMP3, BCL2L15, TOPORS, DMAC1, POLR1G, H1-8,
YY1AP1, NGB, SNUPN, EGFR, FBXO27, PENK, ADCY10, TAF6L, DMPK, PCARE, MARCHF8, IL13RA2, ANKRD26, NDUFS7, EIF1AD, JAKMIP2, FDCSP, RAC2, PLCB2, HELT, RLF, MRRF, KBTBD2, LRRFIP2, KBTBD8,
CSGALNACT2, NENF, LPIN1, LTF, SMPDL3A, TMEM225, EIF4A1, CELF4, KIDINS220, NSMF, ACTG2, MTMR2, COL21A1, ENDOG, TMEM123, STKLD1, ELOB, PRPF40A, MAP1LC3B2, ATP6V0A2, EIF3I, NDUFB4, PHF12, MAP6, WDR55,
SCUBE2, MCHR1, LMNB2, TRPS1, THOP1, ZBTB5, KATNIP, PCGF3, HTATSF1, ZNF880, MRPS18C, REX1BD, FOLR2, DLEU2L, ARHGAP15, AMELX, ADNP, AHI1, NSA2, RTN4, C21orf91, DLX1, CHD9, RNF111, HERPUD2,
SPHK1, WDR47, PIM2, AGPS, CBFA2T2, RNFT1, TOR4A, HID1, MYOG, UGT8, SCAMP5, GPR88, PSD2, PEG3, ABI3BP, ITGA6, FHL3, ENTPD4, KRTAP9-4, EIF4EBP1, PPP1R16A, SERF1A, MRPS35, SYCP2L, H1-6,
AJUBA, MYL10, SURF4, SUPT3H, HAO1, YS003, PIK3IP1, BATF3, ZC4H2, CSHL1, ACKR5, MIDN, FNDC3B, DKK3, IFI6, GLRX5, TLN2, MAP3K10, PRKCQ, CALR, CPEB2, RSPRY1, C5orf52, C11orf58, C21orf58,
PRRG3, BPHL, NET1, SFRP1, NSD3, RPS19BP1, DEFA1B, POU2F2, TENT2, MOSPD3, ANKRD28, FHAD1, C6orf118, EMC9, PHIP, TRPT1, ADGRL4, GPM6B, LNX2, BRD9, CRIPAK, CHPF, CUL4A, SEMA6C, TFB2M,
DPY19L3, DTYMK, TMEM54, DDRGK1, IQSEC3, VOPP1, P4HTM, DVL2, H2AC15, TMEM260, OTULIN, IKZF4, SH3GLB2, FAM47A, EPC2, MFAP5, PDCL, SLC48A1, PF4, AP1S2, PPP1R35, WARS2, RWDD2B, NCAPH2, MEFV,
MTIF3, SLC35A3, FNTA, GDNF, ST6GAL1, TLCD1, CLOCK, OR5T1, BAK1, ZBTB39, CAVIN1, MAP4K2, ZNF658, PKD2, GFPT2, KCNA10, AFG2B, ZBTB37, TIGD1, INTS11, CD86, CDH12, DEPTOR, DDB2, ASMT,
RIPK3, GORASP1, SARAF, TSLIG3B, ADNP2, FP15737, ZMYND12, METTL9, EMC3, TIMM10B, TIMP4, CHIC1, ACACB, ELP1, TTPAL, HELLS, GPR34, CNTNAP4, CDK4, SPACDR, PDE8B, TOMM7, DAPK3, RNASEL, BMERB1,
GFRA2, ARID1B, STOML2, AFDN, RBM14, ESS2, C10orf120, ZNF66, EMP1, GSTA2, POLR2L, MCM6, SYNJ2BP, VWA1, CLRN3, MYH3, NGEF, SPATA31D1, DHX15, DIS3, CLPX, LIN7C, RIMS1, IFIT2, FOXJ1,
SPTBN2, ZNF317, KIF2B, RAB2A, DACH1, SEPTIN8, ZNF565, SACM1L, AAAS, BCL2A1, FYTTD1, C7orf57, STXBP2, ACADM, PLEKHH3, PABPC1L2A, PIGC, UBR1, CYP4F12, TNFRSF10A, DDX54, SFSWAP, HAS3, CHRM3, FBXL15,
MAPK4, CD53, HNRNPLL, BCL7C, MGA, CCDC150, RARG, F5H5A5, MLLT3, PEX2, CD163, LCN12, BLOC1S5, LCT, PEAR1, ZFAND4, GSTA5, RHOC, VEZT, INO80B, SH3BGRL, ANGPT2, MFAP1, WIPI2, AGAP7P,
PLEKHA6, MAPK14, VPS4B, NCAM1, MYL12A, MKNK1, TRIM3, ZNF493, GSX1, ADAMTSL1, ZNF778, MAP1S, SUMF2, RAP2C, CHMP4C, SLC16A8, KCTD16, SORCS2, BRCA1, CMTM1, EIF2S3, TCEAL5, CAMKMT, NMD3, ARHGEF17,
MCTP1, ARFRP1, SPN, TACR2, FOXD4L3, TRMT1, ADAM8, LDLRAD3, PCDHB7, RP2, POLDIP3, NUP42, ITPR1, ITGA4, DCAKD, FKBP1C, OBI1, DEAF1, SLC6A17, MRPL49, NDP, PREPL, TNNI3, MTUS2, C22orf15,
PRR18, ANKRD27, LOC101060360, MTARC1, PPP6R3, ARSJ, ATP13A5, CPNE3, KAT2B, LIME1, P3H3, SMCO3, SEC31A, MIER2, RSL1D1, VMP1, ABT1, SMN2, ADCK2, SLC6A16, ITPRIP, MTCL2, CLEC11A, EED, KITLG,
TFAP2C, EOMES, ERG28, USP54, NISCH, GLIS3, MSX1, RIC8A, ENOX2, QARS, RPS4X, KCNB2, FAM241B, WDR75, SEC14L5, GLRA1, GEN1, KIAA0825, FCRLB, ZNF674, PRPF38B, ZNF692, RAB11B, SH3KBP1, DCTN3,
CDC42BPG, SLC10A1, CFAP300, TUBGCP4, AHNAK, IPO13, HSPA1B, MGST2, ZFY, PHACTR2, BCORL1, RNASE7, ANKK1, COL3A1, LRRC39, SESN2, KCNN2, RASD2, MAP3K9, PEX5, PARPBP, LBX2, OR8S1, SLC49A3, RAPSN,
NIBAN3, PSMD9, MKRN2, NUP210L, BTBD16, DNAJC24, ZNF467, STK36, MGP, SLC41A1, MUC16, IQSEC1, PDXK, NXN, CCDC125, SLC16A10, COPS8, ZKSCAN1, SAA4, AKAP12, PLAGL1, BIRC5, LDB1, CSRNP3, CYRIB,
FBXW10, FLT3LG, NRDE2, NBN, SP100, ENTHD1, AMY2B, MACC1, RTL8A, COPB1, KIF25, MXRA8, GINS4, BRF2, ESAM, RGPD1, METTL2A, ZNF776, UQCRC2, PSG6, MGRN1, FAM124A, UBR3, CCDC88C, AK9,
ERP29, VWA2, PANK3, AKR1C8, SEMA3E, C4orf36, RHOD, WFS1, NIPA1, CLDN14, SEPTIN2, TIGD3, KLHL2, GPALPP1, GOLGA6C, LMAN2L, TSPY3, SNRNP25, AZI2, ATP6V0C, NFATC4, PCBD2, GON7, SLTM, PCMT1,
RHOBTB2, ALDOC, H4C1, MYNN, VRK3, ZNF749, KCNF1, HIGD2B, ZSCAN29, OR2AE1, TMED4, GTF3C2, TAL1, IL27, AGAP1, DDX55, PSMD4, CFAP126, SPOPL, SLC6A12, ZNF280C, CLHC1, CLCF1, FXYD5, LAMA2,
TNNI2, RAP2A, SNAPIN, ECT2, SLITRK3, AMOTL1, ANKRD11, RPS6KA5, TIGD1L2, TOPBP1, GAS1, KLF2, MYLK4, SMAD2, H2AC4, DHX30, GPR39, CAPN13, TNMD, TMEM268, MEP1A, TMTC3, PNLDC1, RAB8B, LY6G5B,
CCDC61, ATP4A, IL13, RNASE6, KPTN, ZBTB22, ECRG4, FCRL5, MAPK1, CRAMP1, IZUMO4, SP6, GZF1, DUSP9, TCEAL9, CXCR3, STRIP1, GNRH2, NOL10, CFP, ATRNL1, RAB31, TMEM164, TYMSOS, MAP2K3,
TUBB3, DDX10, SCNM1, H3BPU6, LINC02693, MTMR14, SMG5, KLK13, ST8SIA4, AGFG1, CD82, CAMSAP1, JADE2, LRRC37A3, KLHL40, LRIG3, HDDC3, BET1, GPR173, ZCCHC8, ZFP69, JCHAIN, PSME4, SLC25A17, TMEM169,
ITGA11, CCDC59, CDC42BPA, SLIRP-OT1, NT5C, UBQLN4, ENGASE, RBFOX2, MAP3K21, UQCRFS1, IRF2, MED25, PCDHGC4, PODXL2, NIPSNAP3B, CHI3L1, OBSCN, USP5, MLNR, LRRTM1, RFC3, ARL5A, PDGFRB, NNMT, KIF5B,
ZNF675, IRF5, THRAP3, YTHDC2, KCTD20, VWA5B2, KAT8, GOLT1B, C17orf100, CA11, RPAP3, CWF19L1, ZNF721, NLGN4X, CEP70, DRAM2, TCEAL6, VDAC2, KIF27, EFEMP2, SOWAHD, RLIM, CD79A, AGL, FAU,
LRFN3, GPBAR1, GPX2, OPTN, VCF2, ADO, MUSK, MPZL2, ZNF568, SDK1, PRAME, FAM50B, EGF, PAX3, FHIT, NCLN, EIF4H, C1GALT1C1, QSOX1, CEACAM1, TUBA8, LILRA2, DNTTIP1, TXNDC15, NDRG4,
LRRN4CL, PPM1F, CEP104, DPEP2, IFIT3, SLC38A4, CHRDL1, ATP13A1, ACSF2, F11R, RILPL1, POU5F1, CABP5, COA6, YK004, PSMC2, SLC25A37, SPNS2, PPP4R3B, GCSH, IL37, RPL26, OCEL1, RABGAP1L, OSM,
AGBL5, AMDHD1, NELFA, NAE1, BTF3L4, KAT14, SLC6A11, LIMK2, TMEM52, NLGN2, SP2, OR6F1, HTR5A, DDT, BTN1A1, AKR1E2, IPO4, CFAP36, PTCD1, PTPRA, FLAD1, FDFT1, OR10X1, L3MBTL2, MYO1H,
TDG, TSKS, TIGD6, PDE10A, RAB26, CCDC50, CDC123, DUSP16, TIMM21, MRPS21, CADM4, SHISA4, SON, TMEM45A, LUC7L2, PSRC1, ME2, MT1X, AFAP1L2, FUBP1, ADGRL2, CNIH1, CDRT4, H3-4, NEK5,
PDE7A, CBARP, ZNF34, KCNE1, NIPAL2, TOR2A, 61E3, EFNA1, NEK2, ALDH3A1, QPCTL, TTLL12, MS4A8, SLC22A7, ZNF354B, F13B, DHODH, TIAM1, DIS3L, UNG, ATP6V0B, MISO1, AP3M1, HEXIM2, SLC24A4,
ASPH, ZNF510, TBC1D19, ST6GAL2, GYPA, RPS11, ACKR2, CLEC3B, NPIPA1, ANXA13, PICK1, NUTM2F, ANK2, TRAF3IP3, GRAP2, KMT2E, MTHFD2, DLG4, THSD7A, PTGR1, POP4, MRE11, RGL2, CFAP73, CUX2,
MCM8, NTN1, HMCN1, LRRC69, VPS29, HEXD, EPHA7, PC, IGSF3, CAVIN4, GNG2, ZSCAN5C, GLT6D1, ETNK1, SYT2, NDUFA6, PLEK2, DENND2B, FMOD, HGH1, METTL3, GPR75, BRAP, PRDM2, MTDH,
GCNA, TM9SF3, BTNL9, ROM1, LUC7L, BMP2, REL, OXSR1, FAM110D, HORMAD1, SLC38A1, POGK, SYN1, PCGF1, MT-ND1, CSF3R, TCEA1, GAB3, PRKAB2, ELF2, CPN1, CDHR5, DDX11, LST1, RHNO1,
C12orf42, CACNA2D3, HNMT, PDE6A, ACD, CENPN, TSPYL1, BRD10, ZMYND19, DNAJA4, RAB29, GASK1B, SPRED1, SNAPC1, POSTN, FBXO2, CYYR1, TOX3, TCF15, DNAJC12, PDE1A, MBD3L1, TOMM34, FOXD3, SERPINA5,
KRTAP21-3, HNRNPK, C20orf202, PTGES3, ASCC1, TACO1, ATP7A, CTNNAL1, ACSM6, NDUFS8, HTR2C, SAA2, PPP1R2, GJA9, NCAPG2, MKKS, BOK, ANKRD36C, FBXO44, SCUBE3, SGSM1, FCER1G, FER, BRS3, FERMT3,
NXPE3, EDNRB, CEP126, PGAP2, ZFYVE9, MASP1, WDR73, CPSF4L, ARFGEF2, CLDN4, SLC5A6, SLIT2, KDM7A, RAD23A, EPG5, CX3CR1, UQCRQ, DLGAP2, ATG4B, DGCR8, WDR13, GCKR, CCL16, ADAMTS5, DUSP3,
TMEM26, DNAJC13, RACK1, PNN, MT-ND4, MRPS10, RABGGTA, ZNF280D, ATAT1, WDR82, SDR16C5, CNTROB, CDK10, TEX261, AGAP3, ATAD2, SNX4, GATA4, MAFK, SDC1, MXRA7, PYCR3, FAM180B, ANKRD34B, OSGEPL1,
CD300A, NKX3-2, TACC2, PEMT, ATXN7L2, NSF, TMEM255A, ATP6V1H, PCDHB13, SLC16A13, RNF2, CDA, POLE4, SLC25A13, USP45, SIM2, GABARAPL2, FNDC5, ABI3, FAM114A1, OGFRL1, ZNF257, USF2, IMP3, MTMR7,
DCAF8, GLTP, CD96, FGFR2, AKAP8, ACADVL, HRH4, VPS26B, LY96, UBE2E2, MAP2K7, BPIFB6, GARNL3, HCRTR2, MYO16, NUP50, SFXN4, NPY5R, CRNKL1, CFAP210, GIMAP1, SCAPER, HROB, RAB6A, GPER1,
CTSD, RNF145, LRPPRC, ANKAR, B3GNT9, RRM2, TSHZ2, IKBKE-AS1, CHGB, TEKT4, CEP250, TACSTD2, STS, C10orf88, TUBAL3, TRAPPC2, MMEL1, TMEM237, CD300LF, ANKRD35, UGT3A1, SEC23A, CCDC85B, MARS1, ATP2A1,
L1TD1, ZNF711, FAABTP, SOX5, ZNF569, SH3PXD2B, OAT, RAB14, FLCN, TBC1D1, PLXNB3, H2BW2, PANK4, ATP6V1E1, PDPN, TGOLN2, TLDC2, FAM25G, MED8, HLA-DQB1, C21orf140, C19orf18, CCDC87, TOGARAM1, ATF7IP,
MSL2, CSAD, RPL12, GNLY, CCDC25, TRPM8, TRIM64C, CAMSAP3, PPFIBP2, CRTC1, ADH1A, ZBTB38, FERD3L, TOP1MT, PITX1, LARGE2, BORCS5, LGI1, FAM24B, H3-3A, ZNF678, OXER1, DBNL, MAP7D3, ZRANB1,
CLDN16, MCM2, SYNPO2, PLP1, BEGAIN, GPAT2, TAPBP, PIP4P1, GPR158, FAM221B, NGLY1, BICDL1, NARS2, SUSD6, BDH2, SERF1B, RGPD5, LRRC17, IGSF9B, AGXT2, KCTD4, SAMD14, SUCNR1, SLC25A10, MSTN,
RANBP2, ANKMY2, MYBL2, FUZ, COA4, CAPN1, ZCCHC9, BCO1, ANO4, KSR2, SUV39H1, COLEC12, SREBF2, SMPD1, IL20, ZC3H13, RMC1, AC026703, POLR1A, CDK1, RNASEH1, ZNF440, CACNA1A, FLOT1, PFN3,
LANCL3, ATG10, BTN3A1, PIK3C2G, BTBD8, SPANXN4, TSPAN1, COL7A1, BCAS1, RAD18, CEP128, DPY19L4, PAXX, SLC71A3P, TMEM184B, NKAIN1, AMER3, GPANK1, LCLAT1, ADAM28, IQCE, ZNF17, EIF4E, ARAP2, DIPK2B,
USP35, PYCR2, TMCC1, HLA-E, CBL, FSIP2, ABCB5, CCDC158, NIPBL, HCST, FAF1, SSX3, TRAFD1, BLOC1S4, MRPS15, TAS2R42, GOLGA2, SRP68, EXTL1, CEP131, NUBPL, ZNF665, TMEM151B, SLC61A1, CXADR,
LANCL2, CKMT2, DAB1, YTHDF2, UNC50, TMEM119, RPS15A, DEFA3, SUZ12, NIPAL1, ZGPAT, CNOT7, KRTAP2-4, NRIP2, COL6A5, PIGP, KIF18A, ANKRD13C-DT, CLN3, NDUFB3, SYAP1, CCDC124, TMTC4, RPL23A, BARHL2,
GTF2H4, CASP8, MIEN1, C1orf115, TOPAZ1, TNFSF11, PRELID2, CHCHD2, COA1, PLEKHF1, CCDC86, RPL10A, BOC, ANGPT4, GPRC5C, RUNDC1, CFAP43, QRSL1, SS18, CYB5B, RRH, XPO4, ARHGEF35, ARPIN, ZNF282,
HBA2, COL24A1, DDX50, FERMT2, CNTNAP2, RGS22, CEBPZ, TLR4, PPY, FBXL13, CACNA1B, TMEM233, UNC5C, PSMC1, ANKRD42, TFB1M, OIP5, WDR91, VPS51, DR1, RSPH9, CIMIP2C, C14orf132, OR52K1, LRRC7,
ZNF460, SESN3, KCTD21, LAG3, RFWD3, SLC6A19, SERINC1, GTSE1, OSBPL2, RNF167, SLC18A2, SERF2, EIF2B2, ALDH8A1, BCKDHB, TTC16, B4DLE8, LRAT, JMJD7, TMEM205, WDR35, ADGRA2, RPL31, CNKSR2, CENATAC,
EMILIN1, OGG1, TCERG1, AFMID, CDH8, TBX4, PKD1, SEMA4G, RAB1B, PASD1, MRFAP1L1, SLC67A2, HSD17B14, MYO7A, ZMYM2, COMMD2, FGA, ZNF621, RNF135, FH, CMTM3, CPA2, PKHD1, PRKAG1, MCPH1,
RNF8, PPIC, FNBP4, TRMT112, STEEP1, DLL4, LOC101059935, APPBP2, LEPROTL1, NEURL1, BLTP3A, TIFA, PKN2, WAC, AKIRIN1, CAMK4, LRRC4C, INTS9, SLCO4A1, SUMO3, AMY1B, ZNF91, METTL6, S100A10, ZNF233,
PHYHD1, BCL9L, PIERCE1, SLF2, RSRC1, MMD, PRPF3, LURAP1L, UNC93B1, RIPPLY3, AFF4, DCAF4, ZBTB44, PIR, CYB561, CPSF6, TLK2, BTBD1, FAM131A, TGDS, PRORP, QRFPR, ACTA1, PARP14, PDP1,
GRIK2, BLCAP, CHM, GTF3A, MPC1, PLVAP, HSPA13, TMEM50B, AMIGO2, SMARCB1, TREM1, RSBN1L, INPP5D, TUBA3C, TMEM80, SSMEM1, KDSR, DDX3Y, AASDHPPT, PRR29, HCRT, TPR, GPATCH11, CDK2AP2, FAM91A1,
NDUFA9, TBC1D32, RPS6, ITLN2, REP15, EIF4ENIF1, ATN1, VIP, ANKS6, SACK1B, NPPA, CDH3, POLE2, INCA1, IRF6, MGME1, YES1, SIDT2, SRGN, NCF2, MEIG1, MTA3, BZW2, STOM, KRT74,
SLK, GPR143, TCEAL1, GBP4, CD59, EBNA1BP2, SLC35E3, FLNA, KRT26, ANKRD49, SLC22A1, CHRM2, DNAH1, RBM38, VAT1, UBL4A, DYNC2LI1, UBE2D3, ATP2C1, LY6E, CLEC2D, B9A007, SLC11A2, HSD17B3, CELF3,
TSPAN12, LINGO2, SRPK1, KCNS1, RBFOX1, GOLGA8K, NKAPD1, GTF2H2C, SHD, ZNF488, DUSP1, ACAP2, DPYSL5, IGF1, GSTM3, UROS, PDE12, DYDC1, EPDR1, CTSZ, ATOH8, USP43, SCAF8, RPL36, GPR52,
PDZRN3, SLC35B1, C1QC, HSF2BP, SGCA, FBXO28, PBK, BCAS4, NICN1, ID2, FBLN2, CCDC110, ZNF671, MMD2, ATP2A2, BFAR, TTF1, SMG6, BCAT1, GDI1, POTEC, WWTR1, COQ8A, JHY, RPS27,
SPTY2D1, DCAF7, DDX20, ZNF83, SEL1L, MT1A, PRKACG, CT45A6, DMWD, NHS, ADAMTS7, POLR3GL, NPM2, PIH1D1, TP53INP1, MEGF10, VPS9D1, LDHA, ZNF24, CDH4, SPRY2, SUSD3, NOMO1, TMEM135, TRIM51
